Organism: Homo sapiens
Source: Probes & Drugs

Targets (6):
- ADRA1A (adrenoceptor alpha 1A): biochemical pActivity 4.4
- ADRA1B (adrenoceptor alpha 1B): biochemical pActivity 4.4
- ADRA1D (adrenoceptor alpha 1D): agonist; biochemical pActivity 4.2
- ADRA2A (adrenoceptor alpha 2A): biochemical pActivity 4.72
- ADRA2B (adrenoceptor alpha 2B): biochemical pActivity 4.72
- ADRA2C (adrenoceptor alpha 2C): biochemical pActivity 4.72

Compound: amidephrine
